Curated Gene Ontology annotations of one organism
Evidence codes: EXP inferred from experiment

caffeine synthase activity (molecular function, GO:0102741)
- TCS1D (Caffeine synthase 1): enables, EXP PMID:26773541

Organism: Camellia taliensis
